Regulator: PER1 (period circadian regulator 1)
Organism: Homo sapiens
Source: RegNetwork

Targets (22):
- CSNK1E (casein kinase 1 epsilon)
- SLC5A1 (solute carrier family 5 member 1)
- PER3 (period circadian regulator 3)
- PER2 (period circadian regulator 2)
- SKP1P2 (SKP1 pseudogene 2)
- PER1 (period circadian regulator 1)
- RBX1 (ring-box 1)
- BTRC (beta-transducin repeat containing E3 ubiquitin protein ligase)
- SKP1 (S-phase kinase associated protein 1)
- CRY1 (cryptochrome circadian regulator 1)
- BCL2 (BCL2 apoptosis regulator)
- CUL1 (cullin 1)
- BMAL1 (basic helix-loop-helix ARNT like 1)
- NPAS2 (neuronal PAS domain protein 2)
- GPRASP1 (G protein-coupled receptor associated sorting protein 1)
- CSNK1D (casein kinase 1 delta)
- TIMELESS (timeless circadian regulator)
- HIF1A (hypoxia inducible factor 1 subunit alpha)
- CRY2 (cryptochrome circadian regulator 2)
- FBXW11 (F-box and WD repeat domain containing 11)
- CLOCK (clock circadian regulator)
- BAX (BCL2 associated X, apoptosis regulator)
